Muscarinic acetylcholine receptor 1 and 3 signaling pathway
Homo sapiens, Harmonizome dataset PANTHER Pathways

Link: http://www.pantherdb.org/pathway/pathDetail.do?clsAccession=P00042
Set type: pathway
Association: protein-pathway associations from curated pathways
Measurement: association by literature curation

Genes (41):
PKN1, ITPR2, CHRM1, PRKCB, GRIN1, PRKCG, CHAT, GNAQ, ACHE, BCHE, STX1B, GRIN2B, GNA11, GRIN2D, PRKCE, GRIN3A, VAMP1, SNAP23, SNAP25, ITPR3, PRKCI, PRKCQ, PRKCZ, PKN3, GRIN2A,
SLC18A3, SLC5A7, PLCB4, PKN2, PRKCA, VAMP2, PRKCH, VAMP3, STX1A, ITPR1, GNA14, GRIN2C, SNAP29, PRKCD, CHRM3, VAMP8
